# histone H2B deubiquitinase activity

Organism: Nakaseomyces glabratus CBS 138
Source: Gene Ontology annotations
Aspect: molecular function
Evidence codes: IMP mutant phenotype

A histone deubiquitinase that cleaves ubiquitin from a histone H2B protein to which it is conjugated.

Genes annotated directly (3):
- SGF11 (SAGA histone acetyltransferase complex subunit SGF11): contributes to, IMP PMID:37844959
- SUS1 (Sus1p): contributes to, IMP PMID:37844959
- UBP8 (ubiquitin-specific protease UBP8): contributes to, IMP PMID:37844959

Identifier: GO:0140936
Parent terms: is a histone deubiquitinase activity
